CEFPODOXIME
Homo sapiens, DSigDB

Evidence: text mining of abstracts

Genes named with it (1):
- KSR1 (kinase suppressor of ras 1): PMID 20085420, 21795818, 23065543, 23977126, 20238334, 23733365
